# positive regulation of fertilization

Organism: Arabidopsis thaliana
Source: Gene Ontology annotations
Aspect: biological process
Evidence codes: IGI genetic interaction

Any process that activates or increases the frequency, rate or extent of fertilization.

Genes annotated directly (2):
- GID1B (alpha/beta-Hydrolases superfamily protein): involved in, IGI with GID1A PMID:24961590
- GID1A (alpha/beta-Hydrolases superfamily protein): involved in, IGI with GID1B PMID:24961590

Identifier: GO:1905516
Synonyms: positive regulation of syngamy; up regulation of fertilization; up regulation of syngamy; up-regulation of fertilization; up-regulation of syngamy; upregulation of fertilization
Parent terms: is a regulation of fertilization; is a positive regulation of reproductive process
Regulates: positively regulates fertilization
